SRPK1 (SRSF protein kinase 1)
Homo sapiens, GTRD 20.06

Method: at least one ChIP-seq meta-cluster of the factor in the promoter, -1000 to +100 bp from the transcription start site

Bound genes (454):
ABHD13, AC004160.1, AC009961.1, AC015802.4, AC053503.5, AC073389.1, AC083801.2, AC083880.1, AC092720.1, AC104819.3, AC112907.3, AC113331.1, AC131211.1, AC134349.1, ACADSB, ACTRT3, ADAT1, AFF4-DT, AGBL3, AGR2, AHCTF1, AKAP11, AL109811.4, AL118558.3, AL133551.1,
AL158835.2, AL354794.1, AL590422.1, AL596094.1, ALKAL2, ANAPC4, ANKFY1, ANKRD13C, ANKRD13C-DT, ANKRD49, AOAH, AP003064.1, API5, ARF3, ARID2, ARPC4, ARPC4-TTLL3, ASPH, ASXL1, ATAD3A, ATF2, ATF4, ATP5F1C, AURKAIP1, BANF1,
BANP, BLVRB, BTBD10, BZW1, C5orf24, C6orf120, CAB39L, CAND1, CCDC77, CCNC, CCNT1, CD2AP, CDC20, CDC20-DT, CDC25B, CDC5L, CDH13-AS2, CDIN1, CDK12, CDK13, CENPB, CEP97, CETN2, CHAF1A, CIAPIN1,
CLP1, CNBD1, CNP, COASY, COL6A3, COPB1, COPB2, COPB2-DT, COQ9, COX11, COX7B, CSDE1, CTB-30L5.1, CUL3, DARS1, DBR1, DCAF16, DCTD, DENR, DHFR2, DNAJC27, DNAJC27-AS1, DNTTIP2, DRC4, DSE,
ECSIT, EDRF1, EDRF1-DT, EEF1E1, EHD1, EIF1AD, EIF2AK2, EIF4A2, EIF4A3, EIF5, EMD, ENSG00000118990, ENSG00000167774, ENSG00000196096, ENSG00000198277, ENSG00000212127, ENSG00000215440, ENSG00000220660, ENSG00000224157, ENSG00000224358, ENSG00000224589, ENSG00000225486, ENSG00000225591, ENSG00000228450, ENSG00000228626,
ENSG00000228918, ENSG00000229652, ENSG00000230630, ENSG00000231770, ENSG00000232296, ENSG00000233792, ENSG00000233937, ENSG00000234281, ENSG00000234604, ENSG00000235166, ENSG00000237148, ENSG00000240050, ENSG00000246560, ENSG00000248626, ENSG00000250546, ENSG00000250602, ENSG00000255073, ENSG00000255104, ENSG00000255198, ENSG00000255513, ENSG00000256632, ENSG00000259579, ENSG00000265818, ENSG00000268364, ENSG00000269038,
ENSG00000270136, ENSG00000270296, ENSG00000270761, ENSG00000270982, ENSG00000272822, ENSG00000277577, ENSG00000279259, ENSG00000279410, ENSG00000279691, ENSG00000280107, ENSG00000280987, EPCIP-AS1, ERCC6L2, ERCC6L2-AS1, ERGIC2, ERICH6, ERICH6-AS1, ETFA, EXOC8, FAM135A, FAM230E, FASTKD2, FBLN1, FBXL5, FKBPL,
FSIP1, FTO, FZD6, GDI2, GGA3, GGNBP2, GMPPA, GOLM2, GORASP2, GPBP1, GRK4, GRWD1, GTF2A1, GTF2A1-AS1, GTF3C2, GTF3C2-AS1, H6PD, HDAC6, HECW1, HERC1, HERPUD2, HERPUD2-AS1, HIBCH, HIGD2A, HMGCS1P1,
HMGN1P12, HMOX2, HNRNPH3, HSBP1, HSPA4, HSPH1, HUWE1, IGF1R, IKZF5, IMP3, IREB2, ITM2B, KCNJ1, KDF1, KIAA1191, KIN, KLK10, KSR2, LAMP1, LFNG, LGALS2, LIG4, LINC00158, LOC100421294, LOC105369147,
LOC124900339, LOC124900444, LOC124906195, LOC284788, LPXN, LRRC28, LRSAM1, LTV1, LUC7L2, LYRM7, MACROD2, MAD1L1, MAGEF1, MAK16, MAP2K2, MAPK14, MARCHF7, MATR3, MAU2, MDH1B, MDH2, METTL16, MGME1, MICOS10, MICOS10-DT,
MIR2113HG, MIR3130-1, MIR3130-2, MIR325, MIR4470, MIR613, MIR933, MMS22L, MOK, MPP4, MRE11, MRPL57, MRPS7, MSH2, MTMR11, MYEF2, NAA35, NANP, NCAPG, NCAPG2, NCOA4, NDUFA7, NFATC3, NFYC, NHS,
NKTR, NMRAL1, NOL11, NOL9, NOP14, NOP16, NPTN, NRBF2, NSDHL, NSUN3, OFD1, OPTN, OR6C68, OR6N1, OTOF, P4HA3-AS1, PAXBP1, PDRG1, PDS5A, PFKFB2, PGA3, PHF12, PIGN, PIPOX, PLB1,
PLOD2, POLDIP3, POLE, POP7, PPCDC, PPP1R12A, PPP4R3B, PPP4R3B-DT, PRDX1, PRH1, PRH1-PRR4, PRR4, PSMD5, PTPN1, PTPN4, PTRH2, PUF60, PURA, PXMP2, QRICH1, RAB1B, RAB33B, RAB33B-AS1, RAB4A, RAF1,
RALBP1, RAPGEF2, RBM15, RBM15-AS1, RBM26, RBM26-AS1, RBM39, RBPJ, RCOR3, RELCH, RFC3, RGSL1, RICTOR, RNA5SP65, RNF167, RNU12, RNU6-1059P, RNU6-762P, RNU6-955P, RORC, RPGRIP1L, RPL10A, RPL12, RPL17, RPL17-C18orf32,
RPL24, RPL27A, RPL37P19, RPL7AP41, RPS11, RPS19, RPS2, RPS28, RPS6, RRAGA, SAP18, SAR1A, SAXO1, SCAMP5, SEC22C, SEC63, SETDB2, SF1, SFTA1P, SHPRH, SIL1, SIPA1L1, SKA3, SLC15A4, SLC25A11,
SLC25A26, SLC25A4, SLC35B4, SLU7, SMARCA5, SMC5, SMG5, SMG7, SMG7-AS1, SNHG16, SNORA78, SNORD1C, SNORD2, SNORD58B, SNX5, SPAG16, SPC25, SPDL1, SPRTN, SPTBN4, SRCAP, SRSF10, SSR1, STXBP4, STYXL1,
SUGP1, SUPT5H, SUV39H1, SYN3, TADA3, TAOK1, TARDBP, TAS1R1, THAP1, THAP2, TIPIN, TLN2, TM2D3, TMCO1, TMEM18, TMEM209, TMEM79, TMSB4XP4, TRAPPC2, TRIM37, TRMU, TSPYL1, TTC23, TUBGCP5, TXNDC11,
UBE2D3, UBR3, UHRF2, UPF3A, USP54, VMP1, WDR27, WDR6, WDR73, WWOX, XIST, XPC, YOD1, Y_RNA, Z93241.1, ZBED11, ZCCHC14, ZFC3H1, ZFP91, ZKSCAN2, ZKSCAN2-DT, ZMYM3, ZNF136, ZNF219, ZNF286A,
ZNF337-AS1, ZNF420, ZNF614, ZZZ3
